Curated gene-disease associations, DisGeNET
Organism: Homo sapiens
Each line gives the genes, then the name.

KCNJ11 -> MATURITY-ONSET DIABETES OF THE YOUNG, TYPE 13
APPL1 -> MATURITY-ONSET DIABETES OF THE YOUNG, TYPE 14
HNF1A -> MATURITY-ONSET DIABETES OF THE YOUNG, TYPE 3 (disorder)
NEUROD1 -> MATURITY-ONSET DIABETES OF THE YOUNG, TYPE 6 (disorder)
KLF11 -> MATURITY-ONSET DIABETES OF THE YOUNG, TYPE 7 (disorder)
CEL -> MATURITY-ONSET DIABETES OF THE YOUNG, TYPE 8, WITH EXOCRINE DYSFUNCTION
PAX4 -> MATURITY-ONSET DIABETES OF THE YOUNG, TYPE 9 (disorder)
PDX1 -> MATURITY-ONSET DIABETES OF THE YOUNG, TYPE IV (disorder)
WT1 -> MEACHAM SYNDROME (disorder)
KIF14 -> MECKEL SYNDROME 12
TMEM107 -> MECKEL SYNDROME 13
B9D2 -> MECKEL SYNDROME, TYPE 10
TMEM231 -> MECKEL SYNDROME, TYPE 11
TMEM216 -> MECKEL SYNDROME, TYPE 2
CEP290 -> MECKEL SYNDROME, TYPE 4
RPGRIP1L -> MECKEL SYNDROME, TYPE 5
CC2D2A -> MECKEL SYNDROME, TYPE 6 (disorder)
TCTN2 -> MECKEL SYNDROME, TYPE 8
B9D1 -> MECKEL SYNDROME, TYPE 9
BGN -> MEESTER-LOEYS SYNDROME
MAST1 -> MEGA-CORPUS-CALLOSUM SYNDROME WITH CEREBELLAR HYPOPLASIA AND CORTICAL MALFORMATIONS
MLC1, HEPACAM -> MEGALENCEPHALIC LEUKOENCEPHALOPATHY WITH SUBCORTICAL CYSTS
HEPACAM -> MEGALENCEPHALIC LEUKOENCEPHALOPATHY WITH SUBCORTICAL CYSTS 2A
HEPACAM -> MEGALENCEPHALIC LEUKOENCEPHALOPATHY WITH SUBCORTICAL CYSTS 2B, REMITTING, WITH OR WITHOUT MENTAL RETARDATION
PIK3CA -> MEGALENCEPHALY-CAPILLARY MALFORMATION-POLYMICROGYRIA SYNDROME, SOMATIC
PIK3R2, CCND2, AKT3 -> MEGALENCEPHALY-POLYMICROGYRIA-POLYDACTYLY-HYDROCEPHALUS SYNDROME 1
AKT3 -> MEGALENCEPHALY-POLYMICROGYRIA-POLYDACTYLY-HYDROCEPHALUS SYNDROME 2
CCND2 -> MEGALENCEPHALY-POLYMICROGYRIA-POLYDACTYLY-HYDROCEPHALUS SYNDROME 3
ORC1 -> MEIER-GORLIN SYNDROME 1
ORC4 -> MEIER-GORLIN SYNDROME 2
ORC6 -> MEIER-GORLIN SYNDROME 3
CDT1 -> MEIER-GORLIN SYNDROME 4
CDC6 -> MEIER-GORLIN SYNDROME 5
GMNN -> MEIER-GORLIN SYNDROME 6
CDC45 -> MEIER-GORLIN SYNDROME 7
MCM5 -> MEIER-GORLIN SYNDROME 8
PTEN -> MELANOMA, CUTANEOUS MALIGNANT, 1
POT1 -> MELANOMA, CUTANEOUS MALIGNANT, SUSCEPTIBILITY TO, 10
CDKN2A -> MELANOMA, CUTANEOUS MALIGNANT, SUSCEPTIBILITY TO, 2
CDK4 -> MELANOMA, CUTANEOUS MALIGNANT, SUSCEPTIBILITY TO, 3
